Transcription factor: TBF1 (Tbf1p)
Organism: Saccharomyces cerevisiae
Source: TFLink, small- and large-scale evidence

Targets (509):
TYE7, MYO2, PRE10, IMD3, VHR1, RPL26A, MDG1, YRO2, MSC3, MPS2, SGT1, YAP1, RPS8A, FLO11, SSK1, SED1, SSO2, LCB1, CAF40, RPL33A, PSR1, NDT80, PEX28, DFR1, GUP2,
CUP1-1, SYP1, MF(ALPHA)2, COX17, ASR1, EGD2, PUG1, ATG39, HHY1, RPL36A, HCM1, ZRC1, MRPL15, SHE10, TOP1, YEH1, ERV1, RPL42B, FAL1, CSM2, TOS2, RPA34, CIT2, CMC4, PUP1,
PMP2, ATP7, DBP7, OSW7, ECM33, CAF130, PMC1, GIS3, NOP13, CDC26, TAT2, HXT1, SPT7, RSM7, RPS21B, MDM34, AI2, TOG1, RPS14A, PSD2, SOL2, HAC1, CWC21, PCL2, AI1,
HSL1, SRL1, KNS1, POC4, NCP1, SPE2, DIC1, GIR2, KRE2, HEM4, ELP6, HXK2, FLC2, ADH2, GDB1, BNS1, MNN1, HAP4, STI1, OLE1, ZEO1, MPT5, TDH3, ATG26, YPT1,
DAS1, GCV1, BBC1, IMD4, COS6, COX3, SHR5, THI72, MGA2, BUD3, ORM2, GPA1, RPS22B, ACS1, PSP2, GLT1, GYP5, MPS3, PFK26, IDI1, HEK2, RCK2, PUB1, HER1, DAL3,
OSW2, MDM32, PAF1, CHS2, ERG6, XBP1, AIM45, PAC11, MTC6, KRE5, LAM1, ADP1, NNK1, ARR3, VPS1, CTT1, CCC1, TDA1, TIM10, NCE102, SUN4, HSL7, URA7, PRP22, CPR1,
RHO3, MKK2, CUP9, RPC37, TUP1, ATG15, SSK22, POP6, LSO2, KAP95, NUP170, ARO3, ATP2, IZH1, SML1, UGA3, FKH1, AAR2, FZF1, MCM1, PRM4, ACK1, PKH1, CHC1, URA6,
SCW10, LEA1, TMA17, CLN1, PRC1, PMT3, ALA1, AKL1, DSC3, IOC2, PAU24, CUP1-2, SIR2, ERG25, PCM1, NDE1, DIS3, ORC2, COS12, PET54, CCT5, SMC5, TEF4, NHP6B, ODC2,
SCO1, MPE1, RPL31A, RPH1, VMA9, RPR2, SNQ2, ERG3, DFG16, EXG1, PTM1, RPS25B, IRC13, CPA2, PAU9, CSR2, UTH1, NSE1, BRE5, PPS1, PET123, RTA1, AAT2, SAP4, FRT1,
MET3, CLB5, FBA1, MNL2, MRPL16, QCR9, COS2, APD1, TGL4, PAU8, NPR2, SNU114, TPS1, RPL11A, RIB1, ATG23, ATP14, SGA1, RGT1, UBC4, RCF2, PTP1, TIF34, BUR2, SSD1,
RGT2, COS111, RPB8, PRE7, RPS29A, MRPL11, ENB1, FES1, RPB4, YRF1-6, THI21, SOM1, SMI1, LDB16, SIN3, PEX4, YRF1-1, SPT8, ARG80, RIM15, CTH1, MMR1, IGD1, CLN3, FRK1,
NTA1, MEC1, USE1, ACE2, HXT5, PBI2, ARB1, PUS6, PTR2, SCM3, CPR4, TIM23, RPL41A, DGR2, RNR4, RPL42A, AAD3, PET112, HAL1, PRI2, SRC1, PAU12, SLM4, GSM1, AHP1,
FAA4, PCL1, CDC53, RGI2, SCW4, PHB1, RPL7A, MNN4, ZPR1, API2, RPL9A, PUF3, APC1, RPL33B, TRS31, FIT2, RPA14, YTM1, POM34, THI6, RRP42, RSF2, RAD55, FSF1, NTE1,
PDR10, ADE16, CNL1, HOS3, PUT3, RML2, SBP1, DSE3, KIP3, REA1, GPD2, JHD2, MRS3, TGL3, RPB11, GTT3, PAU2, SSN8, SED4, DRS1, SER1, ECL1, MTQ2, FKS3, SSB1,
APL4, PAU10, CKS1, IMA2, PHM8, YRF1-3, ENV9, TIM13, ARX1, PLB1, VCX1, SPO12, EBP2, SEN2, KSH1, PRB1, CUS1, SMF3, MDM31, ICY1, ASG1, TIF1, PNO1, STE5, GEX2,
NRG1, YMR1, MID2, CYC3, GLO4, RNH203, SPC2, FET4, COA2, RRP14, PSR2, NOB1, NMD2, FUI1, DCC1, EAR1, CWC22, RKR1, CSM1, NUP1, IMD2, TRE1, GAL11, RGM1, SKG6,
SCH9, TLG2, GIP2, RTT101, FMO1, NVJ2, ASN1, AHT1, HOT1, TRZ1, BI2, PAM16, GSP2, UBA1, BER1, TAR1, UPS2, ICS2, SRP40, SKN7, RPL16A, YME2, PXL1, MET2, MTH1,
ERG11, TBS1, BRE1, PAU4, PDR1, EFB1, YAP5, SNA2, CAN1, AQR1, SEC59, RPI1, AMN1, RPS0A, EFM3, RSM10, LYS9, BRE4, GLC8, YMC1, YAK1, ZRT2, SNC2, PGK1, RRT6,
HUG1, HHO1, NAN1, KTR1, ESC8, STE23, UBI4, CIK1, TIP20, TRP3, OAC1, FRT2, YHM2, SPR3, DPB3, GGA1, APE1, CIN5, TOS3, BUD31, SDS23, PRE1, KTI12, TKL1, POX1,
LIN1, NYV1, PHO8, TBF1, TDH2, GNT1, MTD1, LSG1, OAF1, ACT1, PMP3, PRE5, SAP155, RPL27B, SSA1, NAT2, RPA12, ECM38, MYO4, PDX1, YEF3, ENA1, ISU2, PDS1, CCA1,
DPM1, NOC4, PAM18, MSN4, SMX3, ERG4, MAM3, AMD1, APP1
